# short stature with nonspecific skeletal abnormalities 1

Organism: Homo sapiens
Source: GenCC gene-disease validity submissions

Genes (2):
- NPR2 (natriuretic peptide receptor 2): moderate (autosomal dominant, Ambry Genetics); strong (autosomal dominant, Labcorp Genetics (formerly Invitae)) PMID:15146390 PMID:16384845
- NPPC (natriuretic peptide C): limited (autosomal dominant, Franklin by Genoox) PMID:28661490; limited (autosomal dominant, PanelApp Australia) PMID:28661490 PMID:32528716

Identifier: MONDO:0014551
